Organism: Saccharomyces cerevisiae S288C
Source: Saccharomyces Genome Database phenotype annotations

Genes whose perturbation gives this phenotype (166):
- COX5B (cytochrome c oxidase subunit Vb): null, homozygous diploid, systematic mutation set, > 10% sensitivity relative to the wild-type (p<0.05) PMID:20960220
- YAP3: null, homozygous diploid, systematic mutation set, > 10% sensitivity relative to the wild-type (p<0.05) PMID:20960220
- ATF2 (alcohol O-acetyltransferase): null, homozygous diploid, systematic mutation set, > 10% sensitivity relative to the wild-type (p<0.05) PMID:20960220
- YDL041W: null, homozygous diploid, systematic mutation set, > 10% sensitivity relative to the wild-type (p<0.05) PMID:20960220
- APL2: null, homozygous diploid, systematic mutation set, > 10% sensitivity relative to the wild-type (p<0.05) PMID:20960220
- DSK2: null, homozygous diploid, systematic mutation set, > 10% sensitivity relative to the wild-type (p<0.05) PMID:20960220
- JID1: null, homozygous diploid, systematic mutation set, > 10% sensitivity relative to the wild-type (p<0.05) PMID:20960220
- AKL1 (serine/threonine protein kinase AKL1): null, homozygous diploid, systematic mutation set, > 10% sensitivity relative to the wild-type (p<0.05) PMID:20960220
- CIN5: null, homozygous diploid, systematic mutation set, > 10% sensitivity relative to the wild-type (p<0.05) PMID:20960220
- TOM6: null, homozygous diploid, systematic mutation set, > 10% sensitivity relative to the wild-type (p<0.05) PMID:20960220
- NNR2: null, homozygous diploid, systematic mutation set, > 10% sensitivity relative to the wild-type (p<0.05) PMID:20960220
- COX9: null, homozygous diploid, systematic mutation set, > 10% sensitivity relative to the wild-type (p<0.05) PMID:20960220
- COX6: null, homozygous diploid, systematic mutation set, > 10% sensitivity relative to the wild-type (p<0.05) PMID:20960220
- MAL32: null, homozygous diploid, systematic mutation set, > 10% sensitivity relative to the wild-type (p<0.05) PMID:20960220
- YJL007C: null, homozygous diploid, systematic mutation set, > 10% sensitivity relative to the wild-type (p<0.05) PMID:20960220
- YDR290W: null, homozygous diploid, systematic mutation set, > 10% sensitivity relative to the wild-type (p<0.05) PMID:20960220
- HEM3: null, homozygous diploid, systematic mutation set, > 10% sensitivity relative to the wild-type (p<0.05) PMID:20960220
- YOR199W: null, homozygous diploid, systematic mutation set, > 10% sensitivity relative to the wild-type (p<0.05) PMID:20960220
- SOL3: null, homozygous diploid PMID:23744286
- VPS45 (Vps45p): null, homozygous diploid, systematic mutation set, > 10% sensitivity relative to the wild-type (p<0.05) PMID:20960220
- HBN1: null, homozygous diploid, systematic mutation set, > 10% sensitivity relative to the wild-type (p<0.05) PMID:20960220
- MCH5: null, homozygous diploid, systematic mutation set, > 10% sensitivity relative to the wild-type (p<0.05) PMID:20960220
- RLM1: null, homozygous diploid, systematic mutation set, > 10% sensitivity relative to the wild-type (p<0.05) PMID:20960220
- SKI2: null, homozygous diploid, systematic mutation set, > 10% sensitivity relative to the wild-type (p<0.05) PMID:20960220
- DSC2: null, homozygous diploid, systematic mutation set, > 10% sensitivity relative to the wild-type (p<0.05) PMID:20960220
- NUC1: null, homozygous diploid, systematic mutation set, > 10% sensitivity relative to the wild-type (p<0.05) PMID:20960220
- OPI9: null, homozygous diploid, systematic mutation set, > 10% sensitivity relative to the wild-type (p<0.05) PMID:20960220
- LEE1: null, homozygous diploid, systematic mutation set, > 10% sensitivity relative to the wild-type (p<0.05) PMID:20960220
- SPE1: null, homozygous diploid, systematic mutation set, > 10% sensitivity relative to the wild-type (p<0.05) PMID:20960220
- SHE1 (She1p): null, homozygous diploid, systematic mutation set, > 10% sensitivity relative to the wild-type (p<0.05) PMID:20960220
- RPL1B: null, homozygous diploid, systematic mutation set, > 10% sensitivity relative to the wild-type (p<0.05) PMID:20960220
- PLB1: null, homozygous diploid, systematic mutation set, > 10% sensitivity relative to the wild-type (p<0.05) PMID:20960220
- LDB19: null, homozygous diploid, systematic mutation set, > 10% sensitivity relative to the wild-type (p<0.05) PMID:20960220
- LSM7 (Sm-like protein LSM7): null, homozygous diploid, systematic mutation set, > 10% sensitivity relative to the wild-type (p<0.05) PMID:20960220
- GON7: null, homozygous diploid, systematic mutation set, > 10% sensitivity relative to the wild-type (p<0.05) PMID:20960220
- PRM1: null, homozygous diploid, systematic mutation set, > 10% sensitivity relative to the wild-type (p<0.05) PMID:20960220
- MID2: null, homozygous diploid, systematic mutation set, > 10% sensitivity relative to the wild-type (p<0.05) PMID:20960220
- NAT3 (peptide alpha-N-acetyltransferase complex B subunit NAT3): null, homozygous diploid, systematic mutation set, > 10% sensitivity relative to the wild-type (p<0.05) PMID:20960220
- COX16: null, homozygous diploid, systematic mutation set, > 10% sensitivity relative to the wild-type (p<0.05) PMID:20960220
- RPL22A: null, homozygous diploid, systematic mutation set, > 10% sensitivity relative to the wild-type (p<0.05) PMID:20960220
- SYM1: null, homozygous diploid, systematic mutation set, > 10% sensitivity relative to the wild-type (p<0.05) PMID:20960220
- JJJ3 (Jjj3p): null, homozygous diploid, systematic mutation set, > 10% sensitivity relative to the wild-type (p<0.05) PMID:20960220
- CCH1: null, homozygous diploid, systematic mutation set, > 10% sensitivity relative to the wild-type (p<0.05) PMID:20960220
- IKI3: null, homozygous diploid, systematic mutation set, > 10% sensitivity relative to the wild-type (p<0.05) PMID:20960220
- SSE2: null, homozygous diploid, systematic mutation set, > 10% sensitivity relative to the wild-type (p<0.05) PMID:20960220
- YER134C: null, homozygous diploid, systematic mutation set, > 10% sensitivity relative to the wild-type (p<0.05) PMID:20960220
- MSF1: null, homozygous diploid, systematic mutation set, > 10% sensitivity relative to the wild-type (p<0.05) PMID:20960220
- SHO1: null, homozygous diploid, systematic mutation set, > 10% sensitivity relative to the wild-type (p<0.05) PMID:20960220
- RPP2A: null, homozygous diploid, systematic mutation set, > 10% sensitivity relative to the wild-type (p<0.05) PMID:20960220
- CMK2: null, homozygous diploid, systematic mutation set, > 10% sensitivity relative to the wild-type (p<0.05) PMID:20960220
- YCL021W-A: null, homozygous diploid, systematic mutation set, > 10% sensitivity relative to the wild-type (p<0.05) PMID:20960220
- VPS38: null, homozygous diploid, systematic mutation set, > 10% sensitivity relative to the wild-type (p<0.05) PMID:20960220
- SSA2: null, homozygous diploid, systematic mutation set, > 10% sensitivity relative to the wild-type (p<0.05) PMID:20960220
- MIC27: null, homozygous diploid, systematic mutation set, > 10% sensitivity relative to the wild-type (p<0.05) PMID:20960220
- SSB2: null, homozygous diploid, systematic mutation set, > 10% sensitivity relative to the wild-type (p<0.05) PMID:20960220
- SHH3: null, homozygous diploid, systematic mutation set, > 10% sensitivity relative to the wild-type (p<0.05) PMID:20960220
- SLX8: null, homozygous diploid, systematic mutation set, > 10% sensitivity relative to the wild-type (p<0.05) PMID:20960220
- SRO7: null, homozygous diploid, systematic mutation set, > 10% sensitivity relative to the wild-type (p<0.05) PMID:20960220
- FUM1: null, homozygous diploid, systematic mutation set, > 10% sensitivity relative to the wild-type (p<0.05) PMID:20960220
- YCF1 (ATP-binding cassette glutathione S-conjugate transporter YCF1): null, homozygous diploid, systematic mutation set, > 10% sensitivity relative to the wild-type (p<0.05) PMID:20960220
- SHE4: null, homozygous diploid, systematic mutation set, > 10% sensitivity relative to the wild-type (p<0.05) PMID:20960220
- BEM2: null, homozygous diploid, systematic mutation set, > 10% sensitivity relative to the wild-type (p<0.05) PMID:20960220
- NCW2: null, homozygous diploid, systematic mutation set, > 10% sensitivity relative to the wild-type (p<0.05) PMID:20960220
- TPS2: null, homozygous diploid, systematic mutation set, > 10% sensitivity relative to the wild-type (p<0.05) PMID:20960220
- GND1: null, homozygous diploid PMID:23744286
- BUL2: null, homozygous diploid, systematic mutation set, > 10% sensitivity relative to the wild-type (p<0.05) PMID:20960220
- RPL39: null, homozygous diploid, systematic mutation set, > 10% sensitivity relative to the wild-type (p<0.05) PMID:20960220
- RPB9: null, homozygous diploid, systematic mutation set, > 10% sensitivity relative to the wild-type (p<0.05) PMID:20960220
- SLS1: null, homozygous diploid, systematic mutation set, > 10% sensitivity relative to the wild-type (p<0.05) PMID:20960220
- KTR2: null, homozygous diploid, systematic mutation set, > 10% sensitivity relative to the wild-type (p<0.05) PMID:20960220
- RVS161: null, homozygous diploid, systematic mutation set, > 10% sensitivity relative to the wild-type (p<0.05) PMID:20960220
- APS3: null, homozygous diploid, systematic mutation set, > 10% sensitivity relative to the wild-type (p<0.05) PMID:20960220
- PRS3: null, homozygous diploid, systematic mutation set, > 10% sensitivity relative to the wild-type (p<0.05) PMID:20960220
- MRPL15: null, homozygous diploid, systematic mutation set, > 10% sensitivity relative to the wild-type (p<0.05) PMID:20960220
- MBP1: null, homozygous diploid, systematic mutation set, > 10% sensitivity relative to the wild-type (p<0.05) PMID:20960220
- RTT10: null, homozygous diploid, systematic mutation set, > 10% sensitivity relative to the wild-type (p<0.05) PMID:20960220
- YNL193W: null, homozygous diploid, systematic mutation set, > 10% sensitivity relative to the wild-type (p<0.05) PMID:20960220
- SMF3: null, homozygous diploid, systematic mutation set, > 10% sensitivity relative to the wild-type (p<0.05) PMID:20960220
- MTC2: null, homozygous diploid, systematic mutation set, > 10% sensitivity relative to the wild-type (p<0.05) PMID:20960220
- SRL3: null, homozygous diploid, systematic mutation set, > 10% sensitivity relative to the wild-type (p<0.05) PMID:20960220
- RRT7: null, homozygous diploid, systematic mutation set, > 10% sensitivity relative to the wild-type (p<0.05) PMID:20960220
- PAN1: null, homozygous diploid, systematic mutation set, > 10% sensitivity relative to the wild-type (p<0.05) PMID:20960220
- YER119C-A: null, homozygous diploid, systematic mutation set, > 10% sensitivity relative to the wild-type (p<0.05) PMID:20960220
- GAT3: null, homozygous diploid, systematic mutation set, > 10% sensitivity relative to the wild-type (p<0.05) PMID:20960220
- YMR141C: null, homozygous diploid, systematic mutation set, > 10% sensitivity relative to the wild-type (p<0.05) PMID:20960220
- HER2: null, homozygous diploid, systematic mutation set, > 10% sensitivity relative to the wild-type (p<0.05) PMID:20960220
- IMD4: null, homozygous diploid, systematic mutation set, > 10% sensitivity relative to the wild-type (p<0.05) PMID:20960220
- SBH1: null, homozygous diploid, systematic mutation set, > 10% sensitivity relative to the wild-type (p<0.05) PMID:20960220
- ELO3 (fatty acid elongase ELO3): null, homozygous diploid, systematic mutation set, > 10% sensitivity relative to the wild-type (p<0.05) PMID:20960220
- YJR149W: null, homozygous diploid, systematic mutation set, > 10% sensitivity relative to the wild-type (p<0.05) PMID:20960220
- NPR3: null, homozygous diploid, systematic mutation set, > 10% sensitivity relative to the wild-type (p<0.05) PMID:20960220
- BCK1: null, homozygous diploid, systematic mutation set, > 10% sensitivity relative to the wild-type (p<0.05) PMID:20960220
- PUF4: null, homozygous diploid, systematic mutation set, > 10% sensitivity relative to the wild-type (p<0.05) PMID:20960220
- MMM1: null, homozygous diploid, systematic mutation set, > 10% sensitivity relative to the wild-type (p<0.05) PMID:20960220
- LTV1: null, homozygous diploid, systematic mutation set, > 10% sensitivity relative to the wild-type (p<0.05) PMID:20960220
- RPS17B: null, homozygous diploid, systematic mutation set, > 10% sensitivity relative to the wild-type (p<0.05) PMID:20960220
- CTK1: null, homozygous diploid, systematic mutation set, > 10% sensitivity relative to the wild-type (p<0.05) PMID:20960220
- HTL1: null, homozygous diploid, systematic mutation set, > 10% sensitivity relative to the wild-type (p<0.05) PMID:20960220
- SMA2: null, homozygous diploid, systematic mutation set, > 10% sensitivity relative to the wild-type (p<0.05) PMID:20960220
- PSP2: null, homozygous diploid, systematic mutation set, > 10% sensitivity relative to the wild-type (p<0.05) PMID:20960220
- YLR294C: null, homozygous diploid, systematic mutation set, > 10% sensitivity relative to the wild-type (p<0.05) PMID:20960220
- CNM67: null, homozygous diploid, systematic mutation set, > 10% sensitivity relative to the wild-type (p<0.05) PMID:20960220
- IRC7: null, homozygous diploid, systematic mutation set, > 10% sensitivity relative to the wild-type (p<0.05) PMID:20960220
- PEX6: null, homozygous diploid, systematic mutation set, > 10% sensitivity relative to the wild-type (p<0.05) PMID:20960220
- CPR2: null, homozygous diploid, systematic mutation set, > 10% sensitivity relative to the wild-type (p<0.05) PMID:20960220
- ESC8: null, homozygous diploid, systematic mutation set, > 10% sensitivity relative to the wild-type (p<0.05) PMID:20960220
- YLR366W: null, homozygous diploid, systematic mutation set, > 10% sensitivity relative to the wild-type (p<0.05) PMID:20960220
- YPK2: null, homozygous diploid, systematic mutation set, > 10% sensitivity relative to the wild-type (p<0.05) PMID:20960220
- TRS65: null, homozygous diploid, systematic mutation set, > 10% sensitivity relative to the wild-type (p<0.05) PMID:20960220
- THI3: null, homozygous diploid, systematic mutation set, > 10% sensitivity relative to the wild-type (p<0.05) PMID:20960220
- TUM1: null, homozygous diploid, systematic mutation set, > 10% sensitivity relative to the wild-type (p<0.05) PMID:20960220
- PYP1: null, homozygous diploid, systematic mutation set, > 10% sensitivity relative to the wild-type (p<0.05) PMID:20960220
- RPS26B: null, homozygous diploid, systematic mutation set, > 10% sensitivity relative to the wild-type (p<0.05) PMID:20960220
- LYP1: null, homozygous diploid, systematic mutation set, > 10% sensitivity relative to the wild-type (p<0.05) PMID:20960220
- MBF1 (multiprotein-bridging factor 1): null, homozygous diploid, systematic mutation set, > 10% sensitivity relative to the wild-type (p<0.05) PMID:20960220
- RPL20A: null, homozygous diploid, systematic mutation set, > 10% sensitivity relative to the wild-type (p<0.05) PMID:20960220
- YDL068W: null, homozygous diploid, systematic mutation set, > 10% sensitivity relative to the wild-type (p<0.05) PMID:20960220
- INO4: null, homozygous diploid, systematic mutation set, > 10% sensitivity relative to the wild-type (p<0.05) PMID:20960220
- SWE1: null, homozygous diploid, systematic mutation set, > 10% sensitivity relative to the wild-type (p<0.05) PMID:20960220
- VAC7: null, homozygous diploid, systematic mutation set, > 10% sensitivity relative to the wild-type (p<0.05) PMID:20960220
- YPQ2: null, homozygous diploid, systematic mutation set, > 10% sensitivity relative to the wild-type (p<0.05) PMID:20960220
- ATH1: null, homozygous diploid, systematic mutation set, > 10% sensitivity relative to the wild-type (p<0.05) PMID:20960220
- YGL177W: null, homozygous diploid, systematic mutation set, > 10% sensitivity relative to the wild-type (p<0.05) PMID:20960220
- ELP2: null, homozygous diploid, systematic mutation set, > 10% sensitivity relative to the wild-type (p<0.05) PMID:20960220
- DDL1: null, homozygous diploid, systematic mutation set, > 10% sensitivity relative to the wild-type (p<0.05) PMID:20960220
- ASC1: null, homozygous diploid, systematic mutation set, > 10% sensitivity relative to the wild-type (p<0.05) PMID:20960220
- RED1: null, homozygous diploid, systematic mutation set, > 10% sensitivity relative to the wild-type (p<0.05) PMID:20960220
- SPT20: null, homozygous diploid, systematic mutation set, > 10% sensitivity relative to the wild-type (p<0.05) PMID:20960220
- PPG1: null, homozygous diploid, systematic mutation set, > 10% sensitivity relative to the wild-type (p<0.05) PMID:20960220
- RSM27: null, homozygous diploid, systematic mutation set, > 10% sensitivity relative to the wild-type (p<0.05) PMID:20960220
- YLR232W: null, homozygous diploid, systematic mutation set, > 10% sensitivity relative to the wild-type (p<0.05) PMID:20960220
- GRE2: null, homozygous diploid, systematic mutation set, > 10% sensitivity relative to the wild-type (p<0.05) PMID:20960220
- AIM7: null, homozygous diploid, systematic mutation set, > 10% sensitivity relative to the wild-type (p<0.05) PMID:20960220
- GEP5: null, homozygous diploid, systematic mutation set, > 10% sensitivity relative to the wild-type (p<0.05) PMID:20960220
- VHR1: null, homozygous diploid, systematic mutation set, > 10% sensitivity relative to the wild-type (p<0.05) PMID:20960220
- YER076C: null, homozygous diploid, systematic mutation set, > 10% sensitivity relative to the wild-type (p<0.05) PMID:20960220
- ADH1: null, homozygous diploid, systematic mutation set, > 10% sensitivity relative to the wild-type (p<0.05) PMID:20960220
- RAD52: null, homozygous diploid, systematic mutation set, > 10% sensitivity relative to the wild-type (p<0.05) PMID:20960220
- KGD2: null, homozygous diploid, systematic mutation set, > 10% sensitivity relative to the wild-type (p<0.05) PMID:20960220
- ASK10: null, homozygous diploid, systematic mutation set, > 10% sensitivity relative to the wild-type (p<0.05) PMID:20960220
- TOP3: null, homozygous diploid, systematic mutation set, > 10% sensitivity relative to the wild-type (p<0.05) PMID:20960220
- TRM12: null, homozygous diploid, systematic mutation set, > 10% sensitivity relative to the wild-type (p<0.05) PMID:20960220
- PBP1: null, homozygous diploid, systematic mutation set, > 10% sensitivity relative to the wild-type (p<0.05) PMID:20960220
- PAM17: null, homozygous diploid, systematic mutation set, > 10% sensitivity relative to the wild-type (p<0.05) PMID:20960220
- BUB1: null, homozygous diploid, systematic mutation set, > 10% sensitivity relative to the wild-type (p<0.05) PMID:20960220
- RPS10B: null, homozygous diploid, systematic mutation set, > 10% sensitivity relative to the wild-type (p<0.05) PMID:20960220
- KAP123: null, homozygous diploid, systematic mutation set, > 10% sensitivity relative to the wild-type (p<0.05) PMID:20960220
- DDI2: null, homozygous diploid, systematic mutation set, > 10% sensitivity relative to the wild-type (p<0.05) PMID:20960220
- YOR053W: null, homozygous diploid, systematic mutation set, > 10% sensitivity relative to the wild-type (p<0.05) PMID:20960220
- PMC1: null, homozygous diploid, systematic mutation set, > 10% sensitivity relative to the wild-type (p<0.05) PMID:20960220
- VPS54: null, homozygous diploid, systematic mutation set, > 10% sensitivity relative to the wild-type (p<0.05) PMID:20960220
- RAD5: null, homozygous diploid, systematic mutation set, > 10% sensitivity relative to the wild-type (p<0.05) PMID:20960220
- SRB5: null, homozygous diploid, systematic mutation set, > 10% sensitivity relative to the wild-type (p<0.05) PMID:20960220
- IZH2: null, homozygous diploid, systematic mutation set, > 10% sensitivity relative to the wild-type (p<0.05) PMID:20960220
- SNZ1: null, homozygous diploid, systematic mutation set, > 10% sensitivity relative to the wild-type (p<0.05) PMID:20960220
- AIP5: null, homozygous diploid, systematic mutation set, > 10% sensitivity relative to the wild-type (p<0.05) PMID:20960220
- YMR209C: null, homozygous diploid, systematic mutation set, > 10% sensitivity relative to the wild-type (p<0.05) PMID:20960220
- MTG1: null, homozygous diploid, systematic mutation set, > 10% sensitivity relative to the wild-type (p<0.05) PMID:20960220
- SKP2: null, homozygous diploid, systematic mutation set, > 10% sensitivity relative to the wild-type (p<0.05) PMID:20960220
- EMI1: null, homozygous diploid, systematic mutation set, > 10% sensitivity relative to the wild-type (p<0.05) PMID:20960220
- PMT1: null, homozygous diploid, systematic mutation set, > 10% sensitivity relative to the wild-type (p<0.05) PMID:20960220
- MIC10: null, homozygous diploid, systematic mutation set, > 10% sensitivity relative to the wild-type (p<0.05) PMID:20960220
- PHO3: null, homozygous diploid, systematic mutation set, > 10% sensitivity relative to the wild-type (p<0.05) PMID:20960220
- RAV2: null, homozygous diploid, systematic mutation set, > 10% sensitivity relative to the wild-type (p<0.05) PMID:20960220
- HRB1: null, homozygous diploid, systematic mutation set, > 10% sensitivity relative to the wild-type (p<0.05) PMID:20960220
- RIM21: null, homozygous diploid, systematic mutation set, > 10% sensitivity relative to the wild-type (p<0.05) PMID:20960220

Phenotype: resistance to chemicals: decreased (glycolaldehyde)
Parent terms: is a resistance to chemicals: decreased
